Organism: Homo sapiens
Source: ChEA3 tissue library, colon
Content: genes co-expressed with the factor in samples of this tissue

Co-expressed genes (300):
ZNF639, ZNF714, RAD51D, ZC3H8, TRAPPC2, TRUB2, SCAI, CFAP92, DMC1, TTL, ZNF766, EXOSC6, POLN, ZNF850, METTL8, RPGRIP1L, CCDC38, ZNF8, ZNF713, NUDCD2, SKA1, ZNF431, ZC3H14, ZNF426, ZNF620,
MYCBPAP, FAM227A, CENPL, CYP27C1, MTPAP, SLC36A2, RCN2, DSTYK, CACNG8, TYRO3, KCNJ14, MED28, PCDHA10, LYRM7, RBM28, SCD5, ZBTB8B, FAM161A, WDR31, ZNF121, GPALPP1, ZNF554, NRDE2, RP11-74M13.4, XRCC2,
ZNF527, RP11-307A17.2, ALDH7A1, ZNF562, ACTR3B, RP11-77H9.1, KIAA2012, KLF2P4, LYRM4, NPFFR1, AACS, ZNF385C, CEACAM22P, RP5-961K14.2, KIAA1958, ZNF430, FZD3, CEP76, ZBTB8A, STKLD1, CCDC150, PGBD4, RP11-586D19.1, GEMIN2, NANOG,
ZNF37A, RP11-231P20.2, TMEM192, FBXO22, RHD, TSPAN10, ZNF557, MTO1, RNF222, SLC19A4P, CYP3A43, RNFT2, RP11-169L17.3, FAM153CP, YAF2, LRRC36, MLANA, ESCO2, ZNF891, MMS22L, CHAF1B, ZNHIT3, PDP2, CYB5R5, SFXN2,
SAG, FAM221B, CYP4F8, TMEM68, ZNF37BP, CPSF2, DFFA, AC110926.4, ATP1B4, ATP6V0A2, PCNX4, MRPL42, EFCAB10, LIN28A, SLC35E3, AC005176.2, CFAP74, TYW5, NPAP1, GPR83, SPMIP5, GVQW1, CEP97, ZNF383, PLEKHD1,
ICA1L, ASB18, PDE12, ZNF382, PRSS27, INTU, CREG2, ZNF26, RP11-58E21.1, RILPL1, LCLAT1, PCDHGA8, AGO3, CFAP97D1, AS3MT, PXMP4, BMPR1A, EYS, DBT, CCDC122, COX18, CYP1A2, HNRNPA1P54, NEK5, EFCAB12,
ASB3, CA6, ZNF169, PUS7L, ZNF670-ZNF695, XPNPEP3, LRRC2, ACBD7, PRND, STK33, POTEI, SPACA9, ZNF445, RPS6KA5, SMAD2, TMEM78, RP11-354K4.1, RPP14, ADGRD2, SLC36A3, ZNF621, LCA5L, RP5-859M6.1, RNF115, HSPA4L,
SLC9A7, HELB, PKD1L2, THUMPD1, SEC14L6, WTIP, FAM228B, CCL16, SSTR2, NIFKP4, SVOP, KIF6, POU5F2, PATE4, CEP78, PDCD6IPP2, CA5A, DHODH, MCM8, PCDHGA6, DNAL1, ZNF16, CA5B, USP8, BSND,
P2RX5-TAX1BP3, AP006285.1, AP006285.2, CDIN1, RP11-624J6.2, TRIM73, CLN5, MYLK3, CTD-2521M24.4, TMEM116, SLC7A14, OR7D2, CFAP418, WDPCP, TMEM212, METTL22, OLAH, LRRC37A9P, OLA1P3, ZNF793, MORN3, CACNA1A, KCNB1, FLG2, ZSCAN2,
PIAS2, ZNF101, GSTT4, AP4S1, CD300LG, KCNG4, GTF2IP11, MACROD2, CCDC30, ZNF738, RP11-809N15.3, KYNU, CFAP251, ZNF765, FRK, ABRAXAS1, LINC02210, IRGQ, MCF2L2, ZSCAN30, TCTN1, RP11-483G21.3, TTC7B, SRD5A1, TERB1,
AC063976.7, KIR3DX1, TRIM72, TCTN2, UNC80, CRX, ARSG, ZNF66, TEX9, FAM74A4, DNAH11, AL023806.1, CSPG4P12, KCTD19, CA14, AF111168.1, FGF13, ZNF667, TCF23, CTC-539A10.7, AL354828.1, AC156455.2, RP11-820K3.3, STAC2, CTC-281F24.3,
DNTTIP2, ZNF716, RP11-111M22.2, ADAM32, NOL9, RP11-646I6.3, SLC27A5, ZNF599, TPTE2P2, KLRD1, SCLY, GNAI3, IMPG2, DRC8, ZNF829, ACOXL, SLC16A10, ZNF99, HTN3, AP003068.18, C2orf81, RP11-762H8.2, FAM221A, LRRC57, ORC4

Transcription factor: POU5F1B (POU class 5 homeobox 1B)
